Drugs and their targets in the Therapeutic Target Database (DSigDB)
Organism: Homo sapiens
Each line gives the genes, then the name.

inhibitor of EPHX2 -> CHEMBL214534
inhibitor of EPHX2 -> CHEMBL559454
inhibitor of EPHX2 -> CHEMBL387810
inhibitor of EPHX2 -> CHEMBL477872
inhibitor of EPHX2 -> CHEMBL477670
inhibitor of EPHX2 -> CHEMBL242257
inhibitor of EPHX2 -> CHEMBL395987
inhibitor of EPHX2 -> CHEMBL516890
inhibitor of EPHX2 -> CHEMBL560537
inhibitor of EPHX2 -> CHEMBL191767
inhibitor of EPHX2 -> CHEMBL567109
inhibitor of EPHX2 -> CHEMBL560419
inhibitor of EPHX2 -> CHEMBL192470
inhibitor of EPHX2 -> n-cyclohexyl-n'-(4-iodophenyl)urea
inhibitor of EPHX2 -> CHEMBL478147
inhibitor of EPHX2 -> CHEMBL478320
inhibitor of EPHX2 -> CHEMBL388004
inhibitor of EPHX2 -> CHEMBL559573
inhibitor of EPHX2 -> AUDA
inhibitor of EPHX2 -> ST51030996
inhibitor of EPHX2 -> CHEMBL245142
inhibitor of EPHX2 -> 1-(1-adamantyl)-3-(4-methoxyphenyl)urea
inhibitor of EPHX2 -> CHEMBL231584
inhibitor of EPHX2 -> CHEMBL436774
inhibitor of EPHX2 -> N-CYCLOHEXYL-N'-PHENYLUREA
inhibitor of EPHX2 -> CHEMBL66380
inhibitor of EPHX2 -> CHEMBL387034
inhibitor of EPHX2 -> CHEMBL555832
inhibitor of EPHX2 -> CHEMBL193019
inhibitor of EPHX2 -> CHEMBL578782
inhibitor of EPHX2 -> N-cyclohexyl-4-phenylbutanamide
inhibitor of EPHX2 -> CHEMBL577471
inhibitor of EPHX2 -> CHEMBL215168
inhibitor of EPHX2 -> CHEMBL219974
inhibitor of EPHX2 -> CHEMBL516415
inhibitor of EPHX2 -> CHEMBL478321
inhibitor of EPHX2 -> N-(3-phenylpropyl)pyridine-3-carboxamide
inhibitor of EPHX2 -> CHEMBL563216
inhibitor of EPOR -> NSC210786
inhibitor of ERBB2 -> CHEMBL239895
